Set: PMC6503873-aging-11-101904-s002.xlsx-BL Y Vs ECC Y-Up-regulated Genes
Species: Homo sapiens
Database: Enrichr library Rummagene signatures
Study: PMC6503873
Set type: gene sets mined from supplementary tables of open-access papers
Resource: https://rummagene.com/

Labelled up (553):
AAGAB, AAK1, ABCE1, ABHD2, ABI1, ABLIM1, ABRA, ACOT9, ACSL3, ACTC1, ACTN1, ADAM17, ADAMTS1, ADM, AEN, AGO2, AKIRIN2, AKR1C1, AKR1C2, AKR1C3, AKR1C4, ALDH1A3, ALPK3, AMD1, AMPD3,
ANGPT2, ANGPTL2, ANKRD1, ANKRD2, ANKRD28, ANKRD37, ANXA2, ANXA2P2, APLN, ARHGAP17, ARID5A, ARID5B, ARMCX1, ARPP19, ARRDC4, ARVCF, ASB5, ATF1, ATF3, ATG14, ATOSB, ATP11B, ATP13A3, ATP1A1, ATP1B3,
ATP2B1, AUTS2, AZIN1, B3GNT5, BACH1, BACH2, BAG3, BCAR1, BCL9, BLOC1S6, BLTP3B, BMAL1, BMP2K, BMPR1A, BOK, BYSL, BZW1, CALU, CAST, CBFB, CBLB, CCDC136, CCN1, CCSER2, CD276,
CD44, CD63, CD68, CDC37L1, CDC42EP3, CDK4, CDKN1A, CEMIP2, CENPN, CEP170B, CERS6, CHD2, CHRND, CHST1, CHST15, CHST2, CHST3, CITED2, CLCN5, CLDN12, CLIP1, CNOT12, COA7, COL1A1, COLQ,
COQ10B, CORO1C, CPEB4, CRIM1, CRY1, CRYAB, CSGALNACT2, CSNK1A1, CSPG4, CSRNP1, CSRP3, CTNNAL1, CTSB, CTTN, CYLD, CYRIA, CYSTM1, DAPK3, DDIT3, DDX21, DGKD, DHX33, DIAPH1, DIMT1, DLG5,
DNAJA1, DNAJA4, DNAJB1, DNAJB4, DNAJB5, DNMBP, DOK7, DOT1L, DTX4, DUSP10, DUSP14, DUSP16, DUSP8, DYNLT1, DYNLT3, DYRK1A, E2F3, EAF1, EDARADD, EEA1, EEIG1, EGLN3, EGR1, EIF2AK3, EIF4E,
EIF4G2, EIF5, ELL2, ENAH, ENDOD1, ENO1, ERO1A, ERRFI1, ETF1, ETS2, ETV5, FABP3, FAM110B, FAM131A, FAM13B, FAM20B, FBXO34, FBXW7, FGFR1, FLNC, FNDC3B, FNIP1, FNIP2, FOS, FRMD3,
FRMD6, FSTL3, FUBP1, FYTTD1, GABARAPL1, GABARAPL3, GABPB1, GADD45A, GADD45B, GANC, GAREM1, GATAD2A, GDNF, GFOD2, GLIS2, GLRX2, GLUL, GNA13, GNL3, GPSM2, GPX3, GSDME, HBEGF, HDAC9, HECTD2,
HEY1, HEYL, HHATL, HIF1A, HNRNPAB, HNRNPU, HOMER1, HOMER2, HSP90AA1, HSP90AA4P, HSPA1A, HSPA1B, HSPA1L, HSPA5, HSPB1, HSPB7, HSPB8, HSPH1, IER3, IER5, IFRD1, IGFN1, IL12RB2, IL1R1, IL6R,
IPMK, IRS2, ITGA5, ITGAV, ITIH4, JAK2, JMJD1C, JUNB, JUND, KATNA1, KBTBD8, KCNB1, KCNC4, KCNQ4, KIAA0513, KIAA0930, KIAA1671, KIF21A, KLF5, KLF6, KLHL29, KLHL34, KLHL40, KPNA1, KPNA2,
LAMC1, LATS2, LIMS1, LMCD1, LMOD2, LNPEP, LONRF3, LOXL2, LPGAT1, LRFN4, LRRC59, LRRC8B, LYSET, LZTS1, MAFA, MAFF, MAFK, MAP1A, MAP2K1, MAP2K3, MAP3K14, MAP3K7CL, MAP3K8, MAPK6, MAPKAPK3,
MAPRE1, MARS2, MAST2, MAST4, MAT2A, METRNL, METTL1, MFHAS1, MFSD12, MIDN, MIEF2, MRAS, MSN, MUSTN1, MXD1, MYH9, MYO5A, MYOG, NAA15, NAB2, NABP1, NANP, NCAM1, NEDD4, NEXN,
NFIL3, NFKB2, NIBAN1, NKX3-1, NMRK2, NNMT, NOB1, NOCT, NOP16, NOP2, NOP58, NPC1, NR4A1, NR4A3, NRAP, NT5DC3, NUDT4, ODC1, ORAI2, OSBPL8, OSBPL9, OSGEP, OSMR, OTUD1, P4HA1,
PANX1, PBDC1, PCGF5, PCNT, PDE4D, PEG10, PELO, PI4KB, PIM1, PKIG, PKNOX1, PLA2G15, PLAU, PLEKHA4, PLEKHM1, PLEKHO1, PLK2, PLPP1, PLVAP, PLXNA2, PMP22, PNO1, PNPLA8, POLR1C, PPARD,
PPARGC1A, PPFIA4, PPM1D, PPP1R15A, PPP1R27, PPP2CA, PPP2CB, PPP2R1B, PPP2R5A, PPRC1, PPTC7, PRDM2, PRKAG2, PRKG1, PRNP, PSMD12, PTPN1, PTPN14, PUM3, PVR, PYCR1, RAB15, RAB21, RALGAPA1, RANBP2,
RAPGEF2, RAPH1, RARA, RASGEF1B, RASSF5, RASSF8, RBM12, RBM15, RBM20, RCAN1, RCC2, RCL1, RELL1, RELT, RETREG1, RICTOR, RIMKLB, RND3, RNF115, RNF144B, RNF149, RNF34, RRAD, RRAS2, RRP12,
RTL6, RUBCN, RUSC2, RYBP, S100A16, S100A6, SAMD4A, SAT1, SCN3B, SCX, SDC4, SDCBP, SEC61A1, SELENOI, SEMA3C, SERPINH1, SERTAD1, SESN3, SFMBT1, SGK1, SGMS2, SH2B3, SH3BP5, SH3GL1, SHB,
SIK1, SIK2, SIK3, SIRT1, SLC15A4, SLC16A10, SLC17A5, SLC19A2, SLC20A1, SLC22A5, SLC25A5, SLC31A2, SLC36A1, SLC38A1, SLC3A2, SLC66A1, SLC7A1, SLCO5A1, SLMAP, SMAD3, SMC5, SMG1, SMPDL3A, SMURF1, SNN,
SOAT1, SOCS6, SOCS7, SORT1, SOX4, SOX9, SPAG9, SPEN, SPOCK1, SPTSSA, SRPK2, SRPRB, SRSF10, SRSF3, SRSF8, SRXN1, SSH1, STARD8, STK17B, STRIP2, STRN, STX3, SUSD6, SYNE1, SYNJ2,
SYNPO2, TBL2, TBX3, TEP1, TFPI, TGFB2, THBD, THOC6, TIMP1, TLE4, TMEM233, TMEM38B, TMEM43, TNFAIP3, TNFRSF12A, TNFRSF1A, TNFRSF1B, TP53, TP53BP2, TP53INP2, TPM4, TRAFD1, TRIM38, TRIM54, TRIM55,
TRIM63, TSC22D2, TSPAN5, TTLL7, TUBA1B, TUBA1C, TUBA4A, TUBB4B, TUBB6, TULP4, TXNDC11, UBA2, UBC, UBE2QL1, UBQLN1, UBR7, UCK2, UGCG, UGDH, UPP1, URB1, USP12, USP2, USP28, USP54,
UTP15, VCL, VEGFA, VGLL2, VLDLR, VPS37A, WDFY1, WDR1, WDR3, WDR43, WEE1, WIPF3, WNT9A, XIRP1, XIRP2, XPR1, YWHAQ, ZBED5, ZBTB10, ZBTB21, ZBTB43, ZBTB49, ZC3H12A, ZCCHC2, ZNF207,
ZNF385B, ZNF462, ZNF507
